Organism: Homo sapiens
Source: ChEA3, Enrichr query co-occurrence library
Content: the 300 genes that most often appear with the factor in gene lists submitted for enrichment analysis

Co-occurring genes (298):
NCOA3 HHAT CHD6 SRCAP CTDSP2 TRAF3 FOS PXDN PFKFB3 ZFHX3 DDR2 HOOK2 FOSL2 NCOR2 BHLHE40 DNPEP PDPK1 ZMIZ1 BCL9L RERE POLR1G SPEN CAMTA1 ERRFI1 SMAD7
CELSR1 CHD9 BACH2 NOTCH2 LRIG1 NFIL3 GSE1 EGR1 ZFP36L1 FLNB ARID5B STIP1 ZMYND8 EPRS1 VSIG2 NOTCH1 DDIT4 ARID1A TRIB1 MELTF CPEB4 JUN JARID2 PRDM2 ITM2C
WSB1 HOOK1 PDE4DIP VCL AHNAK FRYL NAV2 TNS3 NFIA PRKCSH SMAD3 FOXO1 IL6ST CDKN1A ECE1 SH3PXD2A SPRED2 PDE4A KLF6 POLR1B NFKB1 FUBP1 MACF1 PKN1 PIK3R1
HYOU1 NFIC BCL6 CIRBP STAT3 DUSP12 TINAGL1 TTYH3 ARID1B KDM6B PHGDH KIF1B SFPQ PER3 SOX4 DST PIGU BANP SLC2A1 BTG2 IGF1R NSD1 SPRY4 PLXNA2 FOXP1
NEDD4L SERBP1 PRXL2A NAV1 RSBN1 CLIC4 BRWD1 ASXL1 MED13L STAT1 HSPB1 DDX17 HDAC4 RAPGEF1 BCOR CAMK2G MRTFA CUX1 CROCC PITRM1 DHRS3 DOCK9 LCOR HIVEP3 IRS2
GNPDA1 SF3B1 NR5A2 PRRC2B KDM5B ACTN1 TNRC6B ASH1L DPYSL2 WNT4 CBX7 VPS13D LUZP1 UBR4 VAMP3 EGR2 SERPINB8 SLC7A5 TRRAP PARD3 SGK1 DUSP6 P4HA2 EPHA2 MYO1B
FANCA FURIN LMNA CHD7 ZFP36L2 CCN1 AFF1 SLC7A6 PTPRF NFAT5 DNMT1 EFNA2 CAMSAP2 POGZ HSPH1 CREB5 DHX8 PGAP3 KMT2A MAP4K4 PTPN1 THBS1 ID3 FOXK1 SLC38A2
GLS2 KIF21B TLE3 ATP6V0A1 FKBP5 HIPK1 ITPR1 AKAP13 TCF7L2 MAGI3 GON4L RREB1 WASF2 MLXIP CHD3 OSER1 TRIO RUNX1 LITAF NR4A2 ABCA1 KCNH4 SMIM29 ABLIM1 FOXO3
KLF10 NFIB RPS6KA2 JADE2 SLC35D1 ARHGEF2 BMAL1 NCOA1 KAT6B ZBTB20 KLF9 KLF12 BAZ2A COLEC11 SLC1A5 B3GNT2 TNRC18 BLM SRRM2 GDF15 CREBBP BCL2L11 AURKB ITPKB ATP2B4
DDOST LFNG TNC CHD2 CITED2 YPEL2 TSPAN14 MEF2D HNRNPU OGT SYNE1 MKNK2 ZHX2 IRF2BP2 SLC44A2 SLC39A11 MYH9 SON CTIF SYNE2 INO80 PRNP WNK1 E2F2 FAT1
FASN FEM1C SNX27 TXNIP SRSF10 ATXN1 SVIL CEP350 PHACTR2 CLEC16A CCND1 MYC PLPPR3 CXXC5 AHDC1 ETV6 HSPA8 VEGFA PHF21A BTG1 KMT2C SIPA1L2 SLC9A1 OTUD3 FADS1
LPP GATD3 LRP6 PRRC2C UTRN ZCCHC24 CRIM1 PER2 USP24 CADM1 NDRG1 PTP4A3 GADD45B H6PD PLXNA1 CHD4 ATXN2L AGO2 S100A10 CDK6 NRP1 PRDM1 EZR

Transcription factor: ZBTB40 (zinc finger and BTB domain containing 40)
